Organism: Homo sapiens
Source: Alliance of Genome Resources disease annotations
Evidence codes: IAGP association of genotype and phenotype; IEA electronic annotation

Associated genes (1):
- CDKN2A (cyclin dependent kinase inhibitor 2A): implicated, IAGP PMID:10338331 | implicated via orthology, IEA based on Cdkn2a (Mmu)

Disease: dysplastic nevus syndrome
A syndrome that is characterized by the presence of multiple dysplastic nevi (atypical moles) and a history of melanoma in two family members.
Identifier: DOID:10041
Synonyms: B K mole syndrome; dysplastic nevi; dysplastic nevus; familial atypical multiple mole-melanoma; FAMMM; FAMM syndrome
Parent terms: is a autosomal dominant disease; is a syndrome; is a Nevus; is a Hereditary Neoplastic Syndromes
